Organism: Homo sapiens
Source: Human Phenotype Ontology gene annotations

Genes with this phenotype in their diseases (3):
- SIX5 (SIX homeobox 5): BOR syndrome (ORPHA:107, occasional)
- EYA1 (EYA transcriptional coactivator and phosphatase 1): BOR syndrome (ORPHA:107, occasional)
- SIX1 (SIX homeobox 1): BOR syndrome (ORPHA:107, occasional)

Phenotype: Abnormal lateral semicircular canal morphology
Identifier: HP:0040106
Synonyms: Morphological abnormality of the horizontal semicircular canal; Morphological abnormality of the lateral semicircular canal
Parent terms: is a Abnormal semicircular canal morphology
